Organism: Saccharomyces cerevisiae
Source: YeastEnrichr library GO Molecular Function 2018
Set type: genes annotated to a Gene Ontology molecular function

Genes (10):
- AGP1 (amino acid transporter AGP1)
- AVT1 (Avt1p)
- AVT3 (Avt3p)
- AVT4 (Avt4p)
- GAP1 (amino acid permease GAP1)
- GNP1 (glutamine permease GNP1)
- HEM25 (Hem25p)
- PUT4 (proline permease PUT4)
- YCT1 (Yct1p)
- YMC1 (organic acid transporter)

Gene list: neutral amino acid transmembrane transporter activity (GO:0015175)
